Set: Pneumocystis jiroveci pneumonia
Species: Homo sapiens
Database: Enrichr library DisGeNET
Set type: genes associated with a disease
Resource: https://www.disgenet.org

Genes (56):
- RECQL4 (RecQ like helicase 4)
- IL1B (interleukin 1 beta)
- APOBEC3F (apolipoprotein B mRNA editing enzyme catalytic subunit 3F)
- HSPA4 (heat shock protein family A (Hsp70) member 4)
- MRC1 (mannose receptor C-type 1)
- CDC42 (cell division cycle 42)
- CCRL2 (C-C motif chemokine receptor like 2)
- ARHGEF7 (Rho guanine nucleotide exchange factor 7)
- GORASP1 (golgi reassembly stacking protein 1)
- RELA (RELA proto-oncogene, NF-kB subunit)
- BMP1 (bone morphogenetic protein 1)
- XYLT2 (xylosyltransferase 2)
- IL6 (interleukin 6)
- PAK1 (p21 (RAC1) activated kinase 1)
- FAS (Fas cell surface death receptor)
- SLC27A5 (solute carrier family 27 member 5)
- PKN1 (protein kinase N1)
- SOD1 (superoxide dismutase 1)
- HLA-DQB1 (major histocompatibility complex, class II, DQ beta 1)
- NR6A1 (nuclear receptor subfamily 6 group A member 1)
- NOS2 (nitric oxide synthase 2)
- TNF (tumor necrosis factor)
- CXCR6 (C-X-C motif chemokine receptor 6)
- CRP (C-reactive protein)
- CEL (carboxyl ester lipase)
- VANGL2 (VANGL planar cell polarity protein 2)
- SEC24B (SEC24 homolog B, COPII component)
- CSF2 (colony stimulating factor 2)
- CCR5 (C-C motif chemokine receptor 5)
- ACAT1 (acetyl-CoA acetyltransferase 1)
- CTNNB1 (catenin beta 1)
- WNK1 (WNK lysine deficient protein kinase 1)
- CD40LG (CD40 ligand)
- BRAF (B-Raf proto-oncogene, serine/threonine kinase)
- MAX (MYC associated transcriptional regulator X)
- SOCS1 (suppressor of cytokine signaling 1)
- TGFB1 (transforming growth factor beta 1)
- DHPS (deoxyhypusine synthase)
- EMP1 (epithelial membrane protein 1)
- ALB (albumin)
- MUC5AC (mucin 5AC, oligomeric mucus/gel-forming)
- MAP2K7 (mitogen-activated protein kinase kinase 7)
- PARP9 (poly(ADP-ribose) polymerase family member 9)
- PGPEP1 (pyroglutamyl-peptidase I)
- ASCC1 (activating signal cointegrator 1 complex subunit 1)
- MT-CYB (mitochondrially encoded cytochrome b)
- CD40 (CD40 molecule)
- PRCP (prolylcarboxypeptidase)
- NFKB1 (nuclear factor kappa B subunit 1)
- CLEC7A (C-type lectin domain containing 7A)
- SYT1 (synaptotagmin 1)
- MAT1A (methionine adenosyltransferase 1A)
- C3 (complement C3)
- DHFR (dihydrofolate reductase)
- CXCL8 (C-X-C motif chemokine ligand 8)
- LRP6 (LDL receptor related protein 6)
